regulation of nitrogen utilization
Candida tropicalis MYA-3404, Gene Ontology annotations

Any process that modulates the frequency, rate or extent of nitrogen utilization.

Identifier: GO:0006808
Parent terms: is a regulation of response to nutrient levels
Regulates: regulates nitrogen utilization
Aspect: biological process
Evidence codes: IEA electronic annotation

Genes annotated directly: acts upstream of or within, IEA (5):
GAT1, GLN3, HIR1, NPR1, URE2
